Transcription factor: SOX3 (SRY-box transcription factor 3)
Species: Homo sapiens
Database: ChEA3 tissue library, muscle
Content: genes co-expressed with the factor in samples of this tissue

Co-expressed genes (300):
CYP2C8, INSM2, RP1-261G23.4, RP11-342F17.2, RP11-589N15.1, RP11-347H15.2, LONRF2P2, TMCC1P1, RETN, PCMTD1P7, EXOC5P1, DNAJB5P1, CTD-2213F21.1, MARK3P3, AC006427.2, PRSS57, OR7E148P, TRGV10, RP11-511I11.1, VN2R19P, FRMPD2B, RP5-874C20.8, MSGN1, RP5-1132H15.3, F9,
H2BP2, HBZ, GSTA9P, RP11-259P6.3, CR1L, RP11-318A15.7, RP11-1K3.1, AL358852.1, CAPSL, HPCA, AC010522.1, SDR16C5, XXBAC-BPG248L24.12, SLC16A14, AD000671.6, RP11-567M21.3, PMS2P2, C19orf81, FDXACB1, P2RY12, CYP2D7, SCGN, C2CD4B, CHST8, FRMD7,
SMIM21, CD80, ADGRF3, SEPTIN7P3, RP11-475E11.9, C9, ADGRE3, RPS3P7, EPHX3, ZSCAN23, POU3F1, RP5-875O13.7, KLHL35, CTD-2349B8.1, P2RY13, RFESD, CCDC134, SFTPA1, AC003002.4, GYPB, H2AC25, CCDC142, PANO1, C19orf44, GFRAL,
AC018755.18, H4C9, FOXD4L1, C8orf44-SGK3, HOXA10-HOXA9, RP11-729L2.2, RP1-169K13.3, UBTFL11, TEX22, RP11-490K7.4, BOLA1, IL23A, RBAK-RBAKDN, KCNJ1, RBM14-RBM4, THAP12P7, LNP1, NPM1P14, RP11-301M17.1, ARHGAP11B, CATIP, AGAP14P, PMS2P7, TUBA5P, SKIDA1,
NEK8, DNAI7, WBP1, CTD-2554C21.1, CCNB3, H1-12P, RP11-744K17.8, KDM4D, RP11-1305N21.3, ZIC4, GRM3, ATRIP, SNHG33, MTERF2, CYB5D2, TRMT10A, TEFM, RYKP1, ABCB5, CETN3, DNAJC17, RP11-74C1.2, H2BC6, MRPL55, B9D1,
S100A12, ZNF628, AHSP, WRAP53, QRICH1, FUT2BP, CDPF1, AC008686.1, AKAP3, HPGDS, MTCO1P11, RP11-174O3.3, IP6K2, ZNF474, GDF9, TRO, RP11-342F17.1, SLC9B1, BPIFB1, TAF10, NCF1B, SYS1-DBNDD2, SYCP3, DBP, SCUBE2,
AC104389.1, CCDC188, RP11-834C11.7, ZSCAN5A, SEMA4A, H3C6, ZNF696, RANBP1, MAGED4, NEMP2, TEX56P, CFAP20, MFSD8, C18orf32, HES7, CEP83, RPS3AP12, RBMX, CTD-3105H18.16, ZBED8L, AC007906.1, PDE6B, DUSP15, CEP170P1, TTPA,
CCAR1, UBAP2, NPHP3-ACAD11, DSCAML1, ODAD4, PSPH, VSIG8, GCM1, UST, NOP58, RTL1, COL6A4P2, NUDT4B, NUDT4P2, TMEM69, HES1, H2AC12, RP11-701H24.9, ANKRD34A, MAGIX, CFAP119, GYPA, PCDHB4, AP4S1, H2BC15,
VRK3, DNASE1L2, DKC1, SLC27A2, HBE1, C16orf54, METTL14, RP11-1217F2.17, SUGP1, AC003002.6, SPINT2, USP51, PGAM1P5, BEX1, CCR10, C12orf57, CCDC28A-AS1, ZNF566, RPL14P1, H2BC18, CTC1, BEX3, RAX, RP11-488L18.4, ARHGAP44,
SEPTIN7P9, H4C16, H2BC7, RPL21, TMEM107, GSTCD, SMIM11B, ZNF738, USP43, HEMGN, LRRIQ3, OR7E13P, ZBED8, LRRC37A9P, TUBBP1, ARHGAP19-SLIT1, SCNN1G, VSX2, CTD-2245F17.3, TMPOP2, CCRL2, HYAL3, DLX6, BLTP3A, SLU7,
DDX39B, DPY19L2P3, ITIH2, GBP1P1, SMG8, ATOH7, H2BC21, SOX2, PAX6, MTND6P13, EFHB, RP11-154D6.2, NOP56, ACTRT3, JPH4, CTSV, CTD-3092A11.1, SLC35D3, SOWAHA, CSKMT, RP11-1217F2.18, UNC5CL, AC006509.7, ZNF2, CACYBPP2,
RP11-43P5.1, SCYL3, LRRC36, ZSCAN16, COX7C, TCEAL8, TMEM79, RHOF, PSG11, RPS20P35, HSD17B7P2, ZC3H11B, EYA1, RP11-179A10.2, RPS20P2, CCNI2, HTATSF1P1, MTND6P10, ZNF763, RPS29P24, RP11-290O12.1, RP11-390K5.1, PROCA1, TRAF2, MTRNR2L3
